GO term: regulation of chromosome separation
Species: Canis lupus familiaris
Database: Gene Ontology annotations
Description: Any process that modulates the frequency, rate or extent of chromosome separation.
Identifier: GO:1905818
Parent terms: is a regulation of chromosome segregation
Regulates: regulates chromosome separation
Child terms with annotated genes: regulation of mitotic sister chromatid separation (40); regulation of meiotic chromosome separation (4); negative regulation of chromosome separation (28); positive regulation of chromosome separation (13)
Aspect: biological process
Evidence codes: IEA electronic annotation

Genes annotated directly (1):
- CSNK2A2 (casein kinase 2 alpha 2): involved in, IEA

Further genes annotated to more specific terms (46):
A0A8I3P4A2 ANAPC11 ANAPC15 ANAPC5 ANAPC7 ATM BIRC5 BUB1 BUB1B CDC16 CDC20 CDC23 CDK5RAP2 CHFR FBXO5 GEN1 HASPIN IK KLHL22 KNTC1 LCMT1 LOC100684931 LOC100687713 MAD1L1 MAD2L1
MAD2L1BP MAPK15 MOS NDC80 NUMA1 PLK1 PLSCR1 RAD21 SKA3 SMC2 SPDL1 TEX14 TPR TRIP13 TTK USP44 XRCC3 ZNF207 ZW10 ZWILCH ZWINT
